GO term: 3'-nucleotidase activity
Species: Bos taurus
Database: Gene Ontology annotations
Description: Catalysis of the reaction: a 3'-ribonucleotide + H2O = a ribonucleoside + phosphate.
Identifier: GO:0008254
Synonyms: 3' nucleotidase activity
Parent terms: is a nucleotidase activity
Aspect: molecular function
Evidence codes: IBA biological aspect of ancestor

Genes annotated directly (1):
- BPNT2 (3'(2'), 5'-bisphosphate nucleotidase 2): enables, IBA
